GO term: protein-disulfide reductase (glutathione) activity
Species: Sus scrofa
Database: Gene Ontology annotations
Description: Catalysis of the reaction: 2 glutathione + protein-disulfide = glutathione disulfide+ protein-dithiol.
Identifier: GO:0019153
Synonyms: protein-disulphide reductase (glutathione) activity
Parent terms: is a protein-disulfide reductase activity; is a oxidoreductase activity, acting on a sulfur group of donors, disulfide as acceptor
Aspect: molecular function
Evidence codes: IBA biological aspect of ancestor; IEA electronic annotation

Genes annotated directly (3):
- CLIC3 (chloride intracellular channel 3): enables, IEA
- DNAJC10 (DnaJ heat shock protein family (Hsp40) member C10): enables, IEA
- TXNDC12 (thioredoxin domain containing 12): enables, IEA; IBA
